Organism: Homo sapiens
Source: miEAA, GO Annotations indirect mature

microRNAs (40):
- hsa-miR-124-5p
- hsa-miR-1290
- hsa-miR-18a-5p
- hsa-miR-18b-5p
- hsa-miR-205-5p
- hsa-miR-2114-5p
- hsa-miR-22-3p
- hsa-miR-3153
- hsa-miR-3167
- hsa-miR-335-5p
- hsa-miR-361-3p
- hsa-miR-4426
- hsa-miR-4647
- hsa-miR-4662b
- hsa-miR-4668-5p
- hsa-miR-4708-3p
- hsa-miR-4735-3p
- hsa-miR-4747-5p
- hsa-miR-4786-3p
- hsa-miR-5000-5p
- hsa-miR-5004-3p
- hsa-miR-500a-5p
- hsa-miR-5010-3p
- hsa-miR-513b-5p
- hsa-miR-5196-5p
- hsa-miR-548n
- hsa-miR-554
- hsa-miR-5584-5p
- hsa-miR-5588-3p
- hsa-miR-6124
- hsa-miR-6134
- hsa-miR-628-5p
- hsa-miR-671-5p
- hsa-miR-6733-5p
- hsa-miR-6739-5p
- hsa-miR-6750-5p
- hsa-miR-6822-5p
- hsa-miR-876-5p
- hsa-miR-892c-5p
- hsa-miR-9500

microRNA set: monoamine oxidase activity (GO:0097621)
